ubiquitin-protein transferase activator activity (GO:0097027)
Homo sapiens, miEAA, GO Annotations indirect mature

microRNAs (176):
hsa-miR-6895-5p, hsa-miR-548ba, hsa-miR-107, hsa-miR-5011-5p, hsa-miR-223-3p, hsa-miR-6809-5p, hsa-miR-34a-5p, hsa-miR-664b-3p, hsa-miR-4645-5p, hsa-miR-588, hsa-miR-4721, hsa-miR-221-3p, hsa-miR-570-5p, hsa-miR-1827, hsa-miR-3689c, hsa-miR-623, hsa-miR-548ag, hsa-miR-3157-5p, hsa-miR-3616-3p, hsa-miR-5006-3p, hsa-miR-223-5p, hsa-miR-4701-5p, hsa-miR-92a-3p, hsa-miR-3128, hsa-miR-182-3p,
hsa-miR-122-5p, hsa-miR-4447, hsa-miR-6769a-3p, hsa-miR-3689a-3p, hsa-miR-3122, hsa-miR-3529-3p, hsa-miR-6833-5p, hsa-miR-93-5p, hsa-miR-574-5p, hsa-miR-650, hsa-miR-363-3p, hsa-miR-2682-5p, hsa-miR-92b-3p, hsa-miR-203a-3p, hsa-miR-6788-5p, hsa-miR-124-3p, hsa-miR-6756-3p, hsa-miR-4639-5p, hsa-miR-3165, hsa-miR-6499-3p, hsa-miR-125a-5p, hsa-miR-3192-5p, hsa-miR-510-3p, hsa-miR-656-3p, hsa-miR-449b-5p,
hsa-miR-6747-5p, hsa-miR-384, hsa-miR-6848-5p, hsa-miR-379-3p, hsa-miR-3938, hsa-miR-1302, hsa-miR-101-3p, hsa-miR-155-5p, hsa-miR-4316, hsa-miR-4695-5p, hsa-miR-296-3p, hsa-miR-1294, hsa-miR-155-3p, hsa-miR-367-3p, hsa-miR-6803-3p, hsa-miR-491-5p, hsa-miR-92a-1-5p, hsa-miR-3151-5p, hsa-miR-449c-5p, hsa-miR-520f-3p, hsa-miR-6818-5p, hsa-miR-32-5p, hsa-miR-579-3p, hsa-miR-1825, hsa-miR-6780a-5p,
hsa-miR-5010-3p, hsa-miR-1303, hsa-miR-3689b-3p, hsa-miR-193b-3p, hsa-miR-380-3p, hsa-miR-4690-3p, hsa-miR-25-3p, hsa-miR-6846-5p, hsa-miR-7110-5p, hsa-miR-503-5p, hsa-miR-3913-5p, hsa-miR-940, hsa-miR-4495, hsa-miR-31-5p, hsa-miR-5088-3p, hsa-miR-3911, hsa-miR-423-5p, hsa-miR-302c-3p, hsa-miR-3190-3p, hsa-miR-5694, hsa-miR-6799-5p, hsa-miR-5685, hsa-miR-3691-5p, hsa-miR-149-3p, hsa-miR-411-3p,
hsa-miR-4655-3p, hsa-miR-3127-3p, hsa-miR-6893-5p, hsa-miR-4252, hsa-miR-4697-5p, hsa-miR-4726-5p, hsa-miR-4472, hsa-miR-6089, hsa-miR-4428, hsa-miR-6842-5p, hsa-miR-4488, hsa-miR-6796-5p, hsa-miR-590-3p, hsa-miR-432-3p, hsa-miR-30c-2-3p, hsa-miR-190a-3p, hsa-miR-147a, hsa-miR-2113, hsa-miR-4755-5p, hsa-miR-211-5p, hsa-miR-6808-5p, hsa-miR-30c-1-3p, hsa-miR-2052, hsa-miR-6851-5p, hsa-miR-6742-5p,
hsa-miR-144-3p, hsa-miR-548ai, hsa-miR-204-5p, hsa-miR-7847-3p, hsa-miR-4298, hsa-miR-6867-5p, hsa-miR-4455, hsa-miR-6825-5p, hsa-miR-129-5p, hsa-miR-3650, hsa-miR-1237-5p, hsa-miR-3689d, hsa-miR-128-3p, hsa-miR-4328, hsa-miR-197-3p, hsa-miR-1251-3p, hsa-miR-7106-5p, hsa-miR-4673, hsa-miR-34b-5p, hsa-miR-450a-1-3p, hsa-miR-4533, hsa-miR-887-5p, hsa-miR-449a, hsa-miR-6823-5p, hsa-miR-4698,
hsa-miR-30b-3p, hsa-miR-6785-5p, hsa-miR-34c-5p, hsa-miR-103a-3p, hsa-miR-1226-5p, hsa-miR-6752-5p, hsa-miR-770-5p, hsa-miR-6732-5p, hsa-miR-4728-5p, hsa-miR-1273h-5p, hsa-miR-4425, hsa-miR-6134, hsa-miR-4640-5p, hsa-miR-16-5p, hsa-miR-6826-3p, hsa-miR-6779-5p, hsa-miR-3612, hsa-miR-27a-3p, hsa-miR-3202, hsa-miR-182-5p, hsa-miR-6883-5p, hsa-miR-1193, hsa-miR-644a, hsa-miR-4302, hsa-miR-24-3p,
hsa-miR-6513-5p
